# BL1051 (N4BP2)

Organism: Homo sapiens
Source: Harmonizome dataset NURSA Protein Complexes
Set type: protein complex
Association: protein-protein complex associations by identification of protein in complex recovered using IP-MS
Measurement: protein complex by immuno-precipitation followed by mass spectrometry

Genes (180):
ACTB, ACTC1, ACTL6A, ALYREF, APC, ARHGEF1, BAIAP2, BAIAP2L1, BRIX1, CAD, CCAR2, CCDC125, CCT2, CDC73, CELSR1, CIT, CLTA, CUX1, DAB2, DARS1, DCD, DDX21, DECR1, DHX9, DIDO1,
DKC1, DMAP1, DNAJB1, DONSON, EEF1A1, EEF1G, EIF2S3, EIF4A1, EP400, EPRS1, ERCC5, EXOSC10, EXOSC2, EXOSC4, EXOSC5, EXOSC6, EXOSC9, FAM161A, FHL3, FLNA, GEN1, GOLGA4, GTF3C1, GTF3C5, H1-1,
H1-3, H2AZ2, H2BC8, HDAC5, HLTF, HNRNPK, HNRNPU, HSP90AB1, HSPA1A, HSPA1B, HSPA5, HSPA6, HSPA8, HSPB1, ILF3, KARS1, KIF14, KIF23, KPNB1, LDHA, LMNA, MCCC2, MKI67, MYCBP, MYH9,
N4BP2, NDRG1, NHSL3, NMNAT1, NOLC1, NOP56, NOP58, NPM1, NUCLEOLIN, NUMA1, OPHN1, OTUD4, PCBP1, PCBP2, PCMT1, PCMTD1, PCYT2, PDZD11, PHGDH, PIBF1, PLEKHA5, PPP1CB, PPP1R12A, PPP1R12C, PRDX1,
PRKAR2A, PRPS1, PRPS2, PTBP1, PUF60, RAB10, RAB11FIP1, RAB5C, RACGAP1, RBBP4, RBM27, RBMXL1, RCN1, RFC2, RFC3, RIF1, RPL10A, RPL11, RPL13, RPL13A, RPL15, RPL18, RPL18P4, RPL19, RPL29,
RPL3, RPL4, RPL6, RPL7, RPL7A, RPL8, RPLP0, RPS2, RPS3, RPS3A, RPS4X, RPS4Y1, RPS6, RPS8, RUVBL2, SAR1A, SCYL1, SEC13, SEC16A, SH3PXD2B, SHCBP1, SHROOM3, SMARCA4, SMARCB1, SNRNP200,
SRPK1, SYNE2, TAOK1, TARDBP, TCOF1, TOP2A, TOP2B, TRA2A, TRIP13, TRRAP, TTF2, TUBA1B, TUBA1C, TUBA4A, TUBB, TUBB3, TUBB4B, TUBB6, TXNRD1, U2AF1, VIM, WDHD1, WDR48, YBX1, YWHAE,
YWHAG, YWHAH, ZHX1, ZNF816, ZYX
